Organism: Rattus norvegicus
Source: Gene Ontology annotations
Aspect: biological process
Evidence codes: ISO sequence orthology

Genes annotated directly (1):
- Hoxa1 (homeobox A1): involved in, ISO

Further genes annotated to more specific terms (1):
Fgf10

GO term: semicircular canal formation
The developmental process pertaining to the initial formation of the semicircular canal from the otic vesicle. This process begins with the regionalization of the vesicle that specifies the area where the vesicles will form and continues through the process of fusion which forms the initial tubes.
Identifier: GO:0060876
Parent terms: is a tube formation; part of semicircular canal morphogenesis
Child terms with annotated genes: semicircular canal fusion (1)
